Organism: Homo sapiens
Source: miEAA, NPInter mature

microRNAs (18):
- hsa-miR-1264
- hsa-miR-1323
- hsa-miR-183-3p
- hsa-miR-200b-3p
- hsa-miR-200c-3p
- hsa-miR-28-3p
- hsa-miR-302f
- hsa-miR-30b-3p
- hsa-miR-3150a-3p
- hsa-miR-3175
- hsa-miR-367-3p
- hsa-miR-4280
- hsa-miR-4284
- hsa-miR-429
- hsa-miR-488-3p
- hsa-miR-497-3p
- hsa-miR-548o-3p
- hsa-miR-576-3p

microRNA set: PPFIBP1
